Organism: Canis lupus familiaris
Source: Gene Ontology annotations
Aspect: cellular component
Evidence codes: IBA biological aspect of ancestor; IEA electronic annotation

Genes annotated directly (4):
- KATNA1: part of, IEA
- KATNAL1: part of, IEA
- KATNBL1: part of, IBA; IEA
- KATNB1: part of, IEA; IBA

GO term: katanin complex
A complex possessing an activity that couples ATP hydrolysis to the severing of microtubules; usually a heterodimer comprising a catalytic subunit (often 60kDa) and a regulatory subunit (often 80 kDa).
Identifier: GO:0008352
Parent terms: is a microtubule associated complex; part of microtubule organizing center
